P3H1 (Homo sapiens): relations recorded in curated interaction databases

P3H1 interacts with ACTR2 (BioGRID) [PMID 22863883]; ADAD2 (BioGRID) [PMID 33961781]; AGFG1 (BioGRID) [PMID 22863883]; AJUBA (BioGRID) [PMID 33961781]; ALAD (BioGRID) [PMID 22863883]; ALX3 (IntAct/BioGRID) [PMID 28514442, 33961781]; ARAF (BioGRID) [PMID 29777862, 33961781]; ARHGAP24 (BioGRID) [PMID 36168627]; ARIH1 (BioGRID) [PMID 22863883]; BDNF (BioGRID) [PMID 33961781]; BMP4 (BioGRID) [PMID 33961781]; C1QTNF9B (BioGRID) [PMID 33961781]; CALR3 (BioGRID) [PMID 34079125]; CALU (BioGRID) [PMID 34079125]; CCDC120 (BioGRID) [PMID 33961781]; CDC42 (BioGRID) [PMID 31478661]; CDK18 (IntAct/BioGRID) [PMID 26496610]; CEP135 (IntAct) [PMID 35709258]; CEP170P1 (IntAct/BioGRID) [PMID 26496610]; CFH (BioGRID) [PMID 34943047]; CFTR (IntAct) [PMID 36012204]; CHPF2 (BioGRID) [PMID 33961781]; COL10A1 (BioGRID) [PMID 33961781]; COL1A1 (IntAct) [PMID 26848503]; COL8A1 (BioGRID) [PMID 33961781].
P3H1 interacts with COL8A2 (BioGRID) [PMID 26186194, 33961781]; COLQ (IntAct/BioGRID) [PMID 28514442, 33961781]; CPSF3 (IntAct/BioGRID) [PMID 26496610]; CPSF6 (BioGRID) [PMID 33961781, 35271311]; CRTAP (IntAct/BioGRID) [PMID 26344197, 28514442, 30021884, 33961781, 35831314]; CSTF2T (IntAct/BioGRID) [PMID 28514442, 33961781]; CUL3 (BioGRID) [PMID 21145461]; DBNL (BioGRID) [PMID 22863883]; DDX17 (BioGRID) [PMID 22863883]; DNAJB11 (BioGRID) [PMID 33957083]; DNAJC10 (BioGRID) [PMID 33957083]; DNAJC3 (BioGRID) [PMID 33957083]; DNAJC30 (BioGRID) [PMID 33957083]; DNAJC6 (BioGRID) [PMID 33957083]; DPP8 (BioGRID) [PMID 22863883]; EDA (IntAct/BioGRID) [PMID 26186194, 28514442, 33961781]; EDEM1 (BioGRID) [PMID 33671632]; EGFR (BioGRID) [PMID 28065597]; EGLN3 (BioGRID) [PMID 26972000]; EMID1 (BioGRID) [PMID 33961781]; EPHA10 (IntAct/BioGRID) [PMID 35384245]; ERO1A (BioGRID) [PMID 22863883]; FAM163A (BioGRID) [PMID 33961781]; FAM20C (BioGRID) [PMID 32149426]; FBXO6 (BioGRID) [PMID 22268729, 32409323].
P3H1 interacts with FCHO1 (BioGRID) [PMID 33961781]; FKBP10 (BioGRID) [PMID 22863883]; FNDC3A (BioGRID) [PMID 32963011]; GAS2L1 (BioGRID) [PMID 33961781]; GEMIN2 (BioGRID) [PMID 33961781]; GON7 (BioGRID) [PMID 22863883]; GPN1 (BioGRID) [PMID 22863883]; H2AX (IntAct/BioGRID) [PMID 20000738]; H2BC21 (IntAct/BioGRID) [PMID 30021884]; HK1 (BioGRID) [PMID 31536960]; HOOK2 (IntAct/BioGRID) [PMID 28514442, 33961781]; HRG (BioGRID) [PMID 33961781]; HS3ST1 (BioGRID) [PMID 33961781]; HSCB (IntAct/BioGRID) [PMID 28380382]; HSPA5 (BioGRID) [PMID 33957083]; HSPBP1 (BioGRID) [PMID 22863883]; IKBIP (BioGRID) [PMID 33961781]; IKZF4 (BioGRID) [PMID 33961781]; INAVA (IntAct/BioGRID) [PMID 28514442, 33961781]; KANK2 (BioGRID) [PMID 33961781]; KCNN4 (BioGRID) [PMID 33961781]; KIF14 (BioGRID) [PMID 31586073]; KIF21B (IntAct/BioGRID) [PMID 26496610]; KRBA1 (IntAct/BioGRID) [PMID 28514442, 33961781]; LATS2 (IntAct/BioGRID) [PMID 32707033].
P3H1 interacts with LMBR1L (BioGRID) [PMID 31073040]; LPP (BioGRID) [PMID 22863883]; LRRC59 (BioGRID) [PMID 34079125]; LRSAM1 (BioGRID) [PMID 22863883]; LSM1 (BioGRID) [PMID 22863883]; MAN1A1 (BioGRID) [PMID 33961781]; MAP1LC3B (IntAct) [PMID 20562859]; MAT2B (BioGRID) [PMID 22863883]; MAX (BIND) [PMID 12808131]; MBIP (BioGRID) [PMID 26186194, 33961781]; MBTPS1 (BioGRID) [PMID 33961781]; MED26 (IntAct) [PMID 15175163]; METRN (BioGRID) [PMID 33961781]; MIA3 (BioGRID) [PMID 26186194, 33961781]; MIR1-2 (BioGRID) [PMID 28431233]; MIR107 (BioGRID) [PMID 28431233]; MIR141 (BioGRID) [PMID 28431233]; MIR18B (BioGRID) [PMID 28431233]; MIR19A (BioGRID) [PMID 28431233]; MIR19B1 (BioGRID) [PMID 28431233]; MIR9-3 (BioGRID) [PMID 28431233]; MIR92A1 (BioGRID) [PMID 28431233]; MIRLET7A2 (BioGRID) [PMID 28431233]; MIRLET7B (BioGRID) [PMID 28431233]; MIRLET7I (BioGRID) [PMID 28431233].
P3H1 interacts with MYC (BIND/IntAct/BioGRID) [PMID 12808131, 21150319, 35013218]; MYCN (BioGRID) [PMID 35013218]; NAGLU (BioGRID) [PMID 33961781]; NCR3 (BioGRID) [PMID 33961781]; NMU (BioGRID) [PMID 33961781]; NPW (BioGRID) [PMID 33961781]; NRDC (BioGRID) [PMID 22863883]; NTRK1 (BioGRID) [PMID 25921289]; NUDCD1 (IntAct) [PMID 29021621]; NUDT21 (IntAct/BioGRID) [PMID 26496610]; NUPR1 (BioGRID) [PMID 32780723]; OGT (BioGRID) [PMID 22863883]; OSGEP (BioGRID) [PMID 22863883]; P3H3 (BioGRID) [PMID 33961781]; P3H4 (BioGRID) [PMID 33961781]; P4HB (BioGRID) [PMID 22863883]; PDIA4 (BioGRID) [PMID 34079125]; PDIA6 (BioGRID) [PMID 22863883]; PFDN1 (BioGRID) [PMID 22863883]; PLEKHA4 (BioGRID) [PMID 31091453]; POGLUT2 (BioGRID) [PMID 33961781]; POU5F1 (BioGRID) [PMID 26687479]; PPME1 (BioGRID) [PMID 22863883]; PPP1R12A (BioGRID) [PMID 22863883]; PPP3CA (BioGRID) [PMID 22863883].
P3H1 interacts with PRG2 (BioGRID) [PMID 33961781]; PRKN (BioGRID) [PMID 35509820]; PRPF6 (IntAct) [PMID 35709258]; PTPN23 (IntAct/BioGRID) [PMID 27880917]; PUS1 (BioGRID) [PMID 22863883]; RAF1 (IntAct) [PMID 37045861]; RBM8A (IntAct/BioGRID) [PMID 26496610]; RENBP (IntAct/BioGRID) [PMID 28514442, 33961781]; RIN3 (IntAct/BioGRID) [PMID 32552912]; RNF123 (BioGRID) [PMID 29676528]; RNPS1 (IntAct/BioGRID) [PMID 26496610]; SBNO1 (BioGRID) [PMID 35831314]; SEC16A (IntAct/BioGRID) [PMID 26496610]; SEC61B (BioGRID) [PMID 34079125]; SEMA3B (BioGRID) [PMID 33961781]; SETSIP (BioGRID) [PMID 22863883]; SF3B4 (BioGRID) [PMID 35271311]; SFTPA2 (BioGRID) [PMID 33961781]; SH3GLB1 (BioGRID) [PMID 22863883]; SLC2A4 (BioGRID) [PMID 16396496]; SMAD3 (IntAct/BioGRID) [PMID 26496610]; SMARCA2 (BioGRID) [PMID 35831314]; SMARCD1 (BioGRID) [PMID 33961781]; SNCA (IntAct/BioGRID) [PMID 26496610]; SNRPF (BioGRID) [PMID 35271311].
P3H1 interacts with SNRPN (BioGRID) [PMID 33961781]; SOD1 (IntAct) [PMID 26496610]; SRP14 (BioGRID) [PMID 22863883]; SRP9 (BioGRID) [PMID 22863883]; SURF2 (BioGRID) [PMID 22863883]; SYNE3 (BioGRID) [PMID 34079125]; SZRD1 (BioGRID) [PMID 22863883]; TAF1 (BIND) [PMID 12808131]; TCTN1 (IntAct/BioGRID) [PMID 26638075]; TGOLN2 (BioGRID) [PMID 35696571]; TIGD5 (IntAct/BioGRID) [PMID 28514442, 33961781]; TMEM106B (BioGRID) [PMID 33545068]; TOM1L1 (BioGRID) [PMID 22863883]; TOR3A (BioGRID) [PMID 33961781]; TP53 (BioGRID) [PMID 32807901]; TPRKB (BioGRID) [PMID 22863883]; TRIM67 (BioGRID) [PMID 36215168]; TRIM68 (BioGRID) [PMID 33961781]; TSC22D4 (BioGRID) [PMID 26186194, 33961781]; TSN (BioGRID) [PMID 22863883]; UBE3A (BioGRID) [PMID 22863883]; UQCC1 (IntAct/BioGRID) [PMID 28514442, 33961781]; UQCC2 (IntAct/BioGRID) [PMID 28514442, 33961781]; VAPA (BioGRID) [PMID 34079125]; VHL (BioGRID) [PMID 21942715].
P3H1 interacts with VPS26A (IntAct/BioGRID) [PMID 26496610]; VPS37D (IntAct/BioGRID) [PMID 28514442, 33961781]; WDR4 (BioGRID) [PMID 22863883]; WDR48 (IntAct/BioGRID) [PMID 19615732]; WWOX (BioGRID) [PMID 24550385]; WWP2 (BioGRID) [PMID 31048545]; XPO5 (BioGRID) [PMID 22863883]; ZNF397 (BioGRID) [PMID 26186194, 33961781]; ZNF446 (IntAct/BioGRID) [PMID 28514442, 33961781]; ZNHIT1 (BioGRID) [PMID 33961781]; ZPR1 (BioGRID) [PMID 22863883]; ZRANB1 (BioGRID) [PMID 35944360].